Organism: Homo sapiens
Source: Harmonizome dataset CCLE Cell Line Gene Mutation Profiles
Set type: cell line
Association: gene-cell line associations by mutation of gene in cell line
Measurement: gene mutation by hybrid capture sequencing

Genes (129):
- MSH3 (mutS homolog 3)
- EDN1 (endothelin 1)
- NLK (nemo like kinase)
- NCOA2 (nuclear receptor coactivator 2)
- MAF (MAF bZIP transcription factor)
- AFF4 (ALF transcription elongation factor 4)
- EPHA6 (EPH receptor A6)
- LCK (LCK proto-oncogene, Src family tyrosine kinase)
- TNFRSF11B (TNF receptor superfamily member 11b)
- DRD2 (dopamine receptor D2)
- KDM6A (lysine demethylase 6A)
- GCK (glucokinase)
- PTPRT (protein tyrosine phosphatase receptor type T)
- PKN2 (protein kinase N2)
- DDX1 (DEAD-box helicase 1)
- CSMD3 (CUB and Sushi multiple domains 3)
- ILK (integrin linked kinase)
- CDK14 (cyclin dependent kinase 14)
- MAP3K1 (mitogen-activated protein kinase kinase kinase 1)
- EPHB1 (EPH receptor B1)
- ALK (ALK receptor tyrosine kinase)
- GHR (growth hormone receptor)
- GSK3B (glycogen synthase kinase 3 beta)
- ALPK2 (alpha kinase 2)
- NPAP1 (nuclear pore associated protein 1)
- NEK3 (NIMA related kinase 3)
- OBSCN (obscurin, cytoskeletal calmodulin and titin-interacting RhoGEF)
- ZNF217 (zinc finger protein 217)
- HAPLN1 (hyaluronan and proteoglycan link protein 1)
- HSF1 (heat shock transcription factor 1)
- NCAM1 (neural cell adhesion molecule 1)
- CDKL2 (cyclin dependent kinase like 2)
- ANGPTL4 (angiopoietin like 4)
- DACH1 (dachshund family transcription factor 1)
- CEP43 (centrosomal protein 43)
- HNF1A (HNF1 homeobox A)
- ZMYND10 (zinc finger MYND-type containing 10)
- RABEP1 (rabaptin, RAB GTPase binding effector protein 1)
- HECW1 (HECT, C2 and WW domain containing E3 ubiquitin protein ligase 1)
- LDHA (lactate dehydrogenase A)
- PXDN (peroxidasin)
- PIP4K2A (phosphatidylinositol-5-phosphate 4-kinase type 2 alpha)
- CREBBP (CREB binding lysine acetyltransferase)
- RUNX2 (RUNX family transcription factor 2)
- TGS1 (trimethylguanosine synthase 1)
- RIMS2 (regulating synaptic membrane exocytosis 2)
- MCM3AP-AS1 (MCM3AP antisense RNA 1)
- CDK9 (cyclin dependent kinase 9)
- MAML3 (mastermind like transcriptional coactivator 3)
- MCM4 (minichromosome maintenance complex component 4)
- HIF1A (hypoxia inducible factor 1 subunit alpha)
- ADAMTS2 (ADAM metallopeptidase with thrombospondin type 1 motif 2)
- BIRC5 (baculoviral IAP repeat containing 5)
- GRIN2A (glutamate ionotropic receptor NMDA type subunit 2A)
- MSH5 (mutS homolog 5)
- BTRC (beta-transducin repeat containing E3 ubiquitin protein ligase)
- WBP4 (WW domain binding protein 4)
- MAP3K11 (mitogen-activated protein kinase kinase kinase 11)
- HNRNPH1 (heterogeneous nuclear ribonucleoprotein H1)
- ADAM28 (ADAM metallopeptidase domain 28)
- NPM1 (nucleophosmin 1)
- CDC73 (cell division cycle 73)
- TRIO (trio Rho guanine nucleotide exchange factor)
- TRIM33 (tripartite motif containing 33)
- DAXX (death domain associated protein)
- FLI1 (Fli-1 proto-oncogene, ETS transcription factor)
- PAX3 (paired box 3)
- NLRP3 (NLR family pyrin domain containing 3)
- EPHA7 (EPH receptor A7)
- IRS1 (insulin receptor substrate 1)
- ADGRB3 (adhesion G protein-coupled receptor B3)
- CNTN5 (contactin 5)
- TSC2 (TSC complex subunit 2)
- PDE4DIP (phosphodiesterase 4D interacting protein)
- WNK3 (WNK lysine deficient protein kinase 3)
- TMEM123 (transmembrane protein 123)
- NDE1 (nudE neurodevelopment protein 1)
- MAP4K2 (mitogen-activated protein kinase kinase kinase kinase 2)
- NPR1 (natriuretic peptide receptor 1)
- BCR (BCR activator of RhoGEF and GTPase)
- TNFRSF8 (TNF receptor superfamily member 8)
- BICRA (BRD4 interacting chromatin remodeling complex associated protein)
- FIP1L1 (factor interacting with PAPOLA and CPSF1)
- CILK1 (ciliogenesis associated kinase 1)
- CAMKV (CaM kinase like vesicle associated)
- NEK4 (NIMA related kinase 4)
- TTBK2 (tau tubulin kinase 2)
- SMURF2 (SMAD specific E3 ubiquitin protein ligase 2)
- EIF4E (eukaryotic translation initiation factor 4E)
- SLC6A8 (solute carrier family 6 member 8)
- VEGFC (vascular endothelial growth factor C)
- SEMA5B (semaphorin 5B)
- CDK11B (cyclin dependent kinase 11B)
- PLEKHA5 (pleckstrin homology domain containing A5)
- BRAF (B-Raf proto-oncogene, serine/threonine kinase)
- PDK4 (pyruvate dehydrogenase kinase 4)
- BIRC6 (baculoviral IAP repeat containing 6)
- ZFYVE9 (zinc finger FYVE-type containing 9)
- EPHB6 (EPH receptor B6)
- PRKCA (protein kinase C alpha)
- EPHA8 (EPH receptor A8)
- RECQL4 (RecQ like helicase 4)
- LRRC7 (leucine rich repeat containing 7)
- ACACA (acetyl-CoA carboxylase alpha)
- STK31 (serine/threonine kinase 31)
- TTN (titin)
- CNTN1 (contactin 1)
- RALBP1 (ralA binding protein 1)
- TAOK2 (TAO kinase 2)
- COL1A1 (collagen type I alpha 1 chain)
- PRKAR1A (protein kinase cAMP-dependent type I regulatory subunit alpha)
- NLRP6 (NLR family pyrin domain containing 6)
- CREB3L2 (cAMP responsive element binding protein 3 like 2)
- KMT2C (lysine methyltransferase 2C)
- TP53 (tumor protein p53)
- C1QTNF12 (C1q and TNF related 12)
- NUP210 (nucleoporin 210)
- PLCG1 (phospholipase C gamma 1)
- CACNB2 (calcium voltage-gated channel auxiliary subunit beta 2)
- EXT1 (exostosin glycosyltransferase 1)
- KCNH2 (potassium voltage-gated channel subfamily H member 2)
- NR1H2 (nuclear receptor subfamily 1 group H member 2)
- NFIA (nuclear factor I A)
- CERT1 (ceramide transporter 1)
- ITPR2 (inositol 1,4,5-trisphosphate receptor type 2)
- AKAP12 (A-kinase anchoring protein 12)
- THRAP3 (thyroid hormone receptor associated protein 3)
- TRPS1 (transcriptional repressor GATA binding 1)
- GRIA3 (glutamate ionotropic receptor AMPA type subunit 3)

Set: NCIH1651
disease: adenocarcinoma; non-small cell lung cancer (Cell Line Ontology, CLO_0008008)
